Organism: Sus scrofa
Source: Gene Ontology annotations
Aspect: biological process
Evidence codes: IEA electronic annotation

Genes annotated directly (1):
- CARMIL1 (capping protein regulator and myosin 1 linker 1): involved in, IEA

Further genes annotated to more specific terms (16):
AKIRIN1 ARPC2 AVIL BRK1 CDC42 CYFIP1 MSTN NCKAP1 PIK3R1 PLCE1 RAC2 SRC TWF2 VIL1 WASF2 WNT1

GO term: positive regulation of lamellipodium organization
Any process that activates or increases the frequency, rate or extent of lamellipodium organization.
Identifier: GO:1902745
Synonyms: up regulation of lamellipodium organization; up-regulation of lamellipodium organization; upregulation of lamellipodium organization
Parent terms: is a positive regulation of cell projection organization; is a regulation of lamellipodium organization
Regulates: positively regulates lamellipodium organization
Child terms with annotated genes: positive regulation of lamellipodium assembly (14); positive regulation of lamellipodium morphogenesis (2)
